Nephrogenic Syndrome Of Inappropriate Antidiuresis
Homo sapiens, Harmonizome dataset DisGeNET Gene-Disease Associations

Nephrogenic syndrome of inappropriate antidiuresis (NSIAD) is a rare genetic disorder of water balance, closely resembling the far more frequent syndrome of inappropriate antidiuretic secretion (SIAD), and characterized by euvolemic hypotonic hyponatremia due to impaired free water excretion and undetectable or low plasma arginine vasopressin (AVP) levels. (Orphanet Rare Disease Ontology, Orphanet_93606)

Link: https://www.disgenet.org/browser/0/1/0/C1845202
Set type: disease
Association: gene-disease associations curated from genetic association studies
Measurement: genetic association by data aggregation from genome-wide association and other genetic association studies

Genes (14):
ACKR3, ADRA1A, ADRA2B, AQP2, AVP, AVPR2, BRS3, CXCR6, EDNRA, GPR42, LPAR2, MSN, SSTR4, VWF
